Compounds and their targets, DGIdb
Organism: Homo sapiens

PHOSPHATE BUFFER: NOP2 (NCI)
ZZL-7: NOS1 (GuideToPharmacology)
ANTI-ULCER AGENT: NOS1 (NCI)
RECOMBINANT INTERLEUKIN-1 RECEPTOR ANTAGONIST: NOS1 (NCI); BDNF (NCI)
GREEN TEA LEAF EXTRACT: NOS1 (NCI); CYP1A2 (NCI); SLC2A4 (NCI)
NXN-462: NOS1 (TTD)
ISOTHIOUREA: NOS1 (TdgClinicalTrial); NOS2 (TdgClinicalTrial); NOS3 (TdgClinicalTrial)
COMPOUND 14J [PMID: 27050842]: NOS1 (inhibitor; GuideToPharmacology)
3-BROMO-7NI: NOS1 (inhibitor; GuideToPharmacology)
7NI: NOS1 (inhibitor; GuideToPharmacology)
BANOXANTRONE: NOS2 (DTC)
KD-7040: NOS2 (TTD)
LT-1951: NOS2 (TTD)
SD-6010: NOS2 (TTD)
MPL-S: NOS2 (TTD)
HP-228: NOS2 (TTD)
ALT-2074: NOS2 (TTD)
PIMAGEDINE HYDROCHLORIDE: NOS2 (TTD)
CR-3294: NOS2 (TTD)
GW-274150: NOS2 (inhibitor; ChEMBL)
KD7040: NOS2 (inhibitor; ChEMBL, TdgClinicalTrial)
2-AMINO-4-METHYLPYRIDINE: NOS2 (inhibitor; GuideToPharmacology)
NIL: NOS2 (inhibitor; GuideToPharmacology)
1400W: NOS2 (inhibitor; GuideToPharmacology)
PIBTU: NOS2 (inhibitor; GuideToPharmacology)
GW274150: NOS2 (inhibitor; GuideToPharmacology, TTD); NOS3 (inhibitor; GuideToPharmacology); NOS1 (inhibitor; GuideToPharmacology)
Antihypertensives And Diuretics In Combination: NOS3 (PharmGKB)
Angiotensin II Antagonists: NOS3 (PharmGKB)
Beta Blocking Agents: NOS3 (PharmGKB); PPARA (PharmGKB); KL (PharmGKB)
ACCLAIM: NOS3 (TTD)
RONOPTERIN: NOS3 (TTD)
L-NAME: NOS3 (TTD)
MTR105: NOS3 (TTD)
Autologous cell based gene therapy: NOS3 (TTD)
ENOS PLASMID: NOS3 (TdgClinicalTrial)
ORGANIC NITRATE + L-ARGININE: NOS3 (TdgClinicalTrial)
TILARGININE ACETATE: NOS3 (inhibitor; ChEMBL, TTD); NOS2 (inhibitor; ChEMBL); NOS1 (inhibitor; ChEMBL)
L-NNA: NOS3 (inhibitor; GuideToPharmacology); NOS1 (inhibitor; GuideToPharmacology); NOS2 (inhibitor; GuideToPharmacology)
CRENIGACESTAT: NOTCH1 (TTD); NOTCH4 (TTD); FBXW7 (JAX-CKB)
BRONTICTUZUMAB: NOTCH1 (antibody, inhibitor; CGI, ChEMBL, GuideToPharmacology, TTD)
